Organism: Danio rerio
Source: FishEnrichr library GO Biological Process GeneRIF Predicted zscore
Set type: genes predicted for the term from their co-expression with genes already linked to it

Genes (46):
sgca, hsp70.3, chrnd, egfl6, stac3, isl2a, opn4.1, slc6a5, maptb, shox, tmod4, sox4b, mybpc2b, mylpfa, atp6v1b2b, en2a, pdcd4b, camk2g1, cacng2a, ebf3a, mab21l1, rapsn, irx4a, nme2b.2, evx2,
cplx2a, atp2a1, atp6v0cb, rtn4b, ebf2, glra1, id4, cav3, nmu, dlx5a, dlx4b, cap2, ptmaa, cavin4b, gnb1a, six3b, ngs, vsx1, tcf7l2, atp1a2a, appb

Gene list: response to heat (GO:0009408)
